intrinsic apoptotic signaling pathway in response to DNA damage by p53 class mediator
Caenorhabditis elegans, Gene Ontology annotations

The series of molecular signals in which an intracellular signal is conveyed to trigger the apoptotic death of a cell. The pathway is induced by the cell cycle regulator phosphoprotein p53, or an equivalent protein, in response to the detection of DNA damage, and ends when the execution phase of apoptosis is triggered.

Identifier: GO:0042771
Parent terms: is a intrinsic apoptotic signaling pathway in response to DNA damage; is a intrinsic apoptotic signaling pathway by p53 class mediator
Aspect: biological process
Evidence codes: IDA direct assay; IGI genetic interaction; IMP mutant phenotype

Genes annotated directly (6):
- akt-1 (Serine/threonine-protein kinase akt-1): involved in, IMP PMID:17276923
- ced-13 (uncharacterized protein): involved in, IDA PMID:15605074
- cep-1 (Transcription factor cep-1): involved in, IMP PMID:11557844; IMP PMID:11696333; IMP PMID:12445383; IGI with rad-51 PMID:12684824; 4 more
- msh-2 (DNA mismatch repair proteins mutS family domain-containing protein): involved in, IMP PMID:11830642
- rad-51 (DNA repair protein RAD51 homolog): involved in, IGI with cep-1 PMID:12684824
- uri-1 (Unconventional prefoldin RPB5 interactor): involved in, IGI with cep-1 PMID:16436622
